chemical compound excretion: decreased (3-mercaptohexanol)
Saccharomyces cerevisiae S288C, Saccharomyces Genome Database phenotype annotations

Parent terms: is a chemical compound excretion: decreased

Genes whose perturbation gives this phenotype (1):
- IRC7 (cysteine-S-conjugate beta-lyase IRC7): null, classical genetics PMID:18462383
